# 21403133

Organism: Mus musculus
Source: miEAA, miRBase Pubmed precursor

microRNAs (38):
mmu-mir-5119, mmu-mir-5100, mmu-mir-5125, mmu-mir-5130, mmu-mir-5132, mmu-mir-3962, mmu-mir-5129, mmu-mir-5116, mmu-mir-5101, mmu-mir-5113, mmu-mir-5122, mmu-mir-5133, mmu-mir-5098, mmu-mir-5112, mmu-mir-5135, mmu-mir-5127, mmu-mir-5123, mmu-mir-3473d, mmu-mir-3473c, mmu-mir-5118, mmu-mir-5124a, mmu-mir-5128, mmu-mir-5126, mmu-mir-466q, mmu-mir-5104,
mmu-mir-5131, mmu-mir-5103, mmu-mir-5136, mmu-mir-3572, mmu-mir-5134, mmu-mir-5108, mmu-mir-5106, mmu-mir-5114, mmu-mir-5121, mmu-mir-5120, mmu-mir-5110, mmu-mir-5099, mmu-mir-5107
